Organism: Homo sapiens
Source: Harmonizome dataset Pathway Commons Protein-Protein Interactions
Set type: interacting protein
Association: protein-protein associations from low-throughput or high-throughput protein-protein interaction data
Measurement: association by data aggregation

Genes (16):
ATN1, BCL11A, ERBIN, GSE1, HDAC1, HDAC2, HDAC3, HDAC5, HDAC7, KDM1A, NSD1, RCOR1, RERE, SP1, UBC, ZMYM2

Gene set: NR2E1
nuclear receptor subfamily 2, group E, member 1.  (NCBI Entrez Gene Database, 7101)
Link: http://www.ncbi.nlm.nih.gov/gene/7101
